# FIZ1 (FLT3 interacting zinc finger 1)

Organism: Homo sapiens
Source: ChEA3 tissue library, liver
Content: genes co-expressed with the factor in samples of this tissue

Co-expressed genes (300):
ZNF579, ZNF865, CRTC1, ZNF628, ZNF787, ZNF784, MAP2K7, PPP1R37, AKT1S1, SCAF1, GSK3A, PAK4, SF3A2, U2AF2, SAMD1, FBRSL1, MYPOP, ZNF282, MED25, MBD3, CAPN15, STRN4, HSD17B1, BICRA, PIK3R2,
BTBD2, KMT5C, KHSRP, CNOT3, SETD1A, SGTA, MAP2K2, CCDC97, TRIM28, TMEM201, SNAPC4, RPL28, SYMPK, DCAF15, RANBP3, SIRT6, GTPBP3, CPSF1, DVL1, SCAMP4, FBRS, IRF2BP1, WIZ, POLRMT, ZNF598,
PPP2R3B, KLF16, DHX34, CTB-50L17.10, DDA1, BRAT1, EPN1, GMEB2, PUS1, PCNX3, PPP1R12C, CHERP, PTBP1, NR2F6, BRF1, AP5Z1, SRRT, CTBP1, NCLN, REXO1, NOP53, HSF1, RFX1, CIC, CLCN7,
GTPBP6, TAF6, PIAS4, NELFB, ZMYND19, BAG6, ATP13A1, REXO4, TBC1D10B, TELO2, MAP3K10, SH3GL1, ZNF444, DDX49, CENPB, MTA1, BRD4, C19orf47, MEN1, SRM, RBM42, CACTIN, MED26, GTF3C5, ARHGDIA,
PRR14, MIB2, INTS1, TMEM259, DOT1L, APC2, SIX5, SMARCA4, PTPN23, CSNK1G2, RNF44, SURF6, CARM1, SNRPA, FAAP100, AGAP3, SPINDOC, TEPSIN, ANAPC2, ZNF213, ESS2, PPP6R1, SOX12, PWWP2B, FBL,
ZNF768, TSSK6, XAB2, SUPT5H, PTOV1, NCKAP5L, TIGD5, GATAD2A, ZNF777, ZDHHC8, ENTR1, CLASRP, RBM15B, DOHH, FOXP4, EHMT2, INPP5E, ZNF580, FBXL12, SETD1B, DVL2, PDAP1, SAC3D1, SH2B1, MEF2B,
HNRNPUL1, ARHGAP39, INTS11, CAPN10, RABEP2, TNRC18, ATAD3B, ERF, DYRK1B, NOC2L, NDOR1, FASTK, FASTKD4, GNB2, ARFGAP1, CCDC137, UPF1, ATP6V0C, ZNF142, CIZ1, NACC1, ZNF358, TRMT61A, HNRNPA0, ZC3H4,
CEP131, IRF3, SAMD4B, MED22, C1orf159, TRAF7, LONP1, SLC12A9, PATZ1, URM1, KIAA0930, CHTF18, TRABD, KRABD3, CCDC106, INO80B, PRPF19, PRR12, RHOT2, SOX13, RAVER1, GGA1, NELFA, TMUB1, VARS1,
NSMF, ENTREP3, ANKS3, NUP62, SART1, RPS6KA4, E4F1, ATXN2L, HCFC1, DNAAF5, TMEM250, MIIP, MED24, RPUSD1, PYGO2, DAZAP1, POLD1, B3GALT6, TIMM44, SARS2, MIER2, NPLOC4, TJAP1, TBC1D17, GPS1,
SF1, TSC2, SBF1, KPTN, RAB40C, NAT14, NOC4L, HNRNPL, ZNF707, MAU2, EIF3G, SCRIB, SH3BP5L, TRAPPC14, PRRC2A, TESK1, CC2D1A, FKBP8, SMPD4, RNF187, OGFR, VPS37C, LEMD2, PACS2, CAD,
SPATA2, FZR1, SSBP4, ZBTB17, MLLT1, TRAF2, RPL35, ACAP3, MZT2B, GTF2IRD1, DNAJB2, UBALD1, ZNF362, BCL2L12, TAOK2, PIP5K1C, RPL8, BOP1, ZNF503, SMARCB1, UBALD2, TLE5, STARD3, YDJC, SACK1H,
ZFPM1, TRMT1, RPLP1, AXIN1, TMEM214, TBL3, ABCF3, MBOAT7, ATAD3A, PNPLA6, CAMSAP3, ZMIZ2, AP2A1, HGH1, RTEL1, PPP5C, TNPO2, UCKL1, ZNF775, CBX4, STX10, UBAP2L, SH3GLB2, TFPT, SIN3B
